# regulation of bile acid biosynthetic process

Organism: Danio rerio
Source: Gene Ontology annotations
Aspect: biological process
Evidence codes: IBA biological aspect of ancestor

Any process that modulates the frequency, rate or extent of the chemical reactions and pathways resulting in the formation of bile acids.

Genes annotated directly (1):
- fgfr4 (fibroblast growth factor receptor 4): involved in, IBA

Identifier: GO:0070857
Synonyms: regulation of bile acid anabolism; regulation of bile acid biosynthesis; regulation of bile acid formation; regulation of bile acid synthesis
Parent terms: is a regulation of ketone metabolic process; is a regulation of steroid biosynthetic process; is a regulation of small molecule metabolic process
Regulates: regulates bile acid biosynthetic process
